Cyth1
Mus musculus, miEAA, NPInter mature

microRNAs (4):
- mmu-miR-1894-3p
- mmu-miR-3472
- mmu-miR-690
- mmu-miR-709
